NPAS3 (neuronal PAS domain protein 3)
Homo sapiens, ChEA3 tissue library, innate immunity

Content: genes co-expressed with the factor in samples of this tissue

Co-expressed genes (300):
FAM171A1, ZIC1, RFX4, IRX2, CDH2, NOVA1, GPM6A, DCLK2, SEMA6A, NTM, KIAA0408, FEZ1, GNG2, SNAP91, TCAF1, TUBB2B, NUDT11, NREP, CTNND2, POU3F3, MAPK10, HTATSF1, LRRN1, CHL1, GRIA1,
SLC35F1, IL17RD, MAP9, DDAH1, SOX11, NAP1L3, VANGL2, CPE, RUNX1T1, SCHIP1, MN1, PPFIA2, NFIA, KIF26B, PTPRD, NCAM2, CRMP1, NADK2, NLGN4X, NMNAT2, ABI2, SCD5, HMGN1, CD24, CTNNA2,
ZIC2, MAGI1, GPM6B, RCN2, RBFOX2, ARHGAP21, SERTAD4, PAX3, PTN, HSDL1, FNBP1L, NSG2, CASK, CACHD1, GRIA4, RBFOX1, ADGRB3, POU3F2, DCLK1, NDFIP1, B3GALNT1, PFN2, SOX1, NOL4, ANK2,
TMEM35A, KIF3A, RGMB, KIF21A, RCOR2, MORN4, MAP6, NLGN3, REEP1, POU4F1, ST8SIA1, NDRG4, DPP10, ZNF536, GRIA3, PDZRN3, PKIA, KIAA1549L, DPYSL3, EN1, ELAVL4, GYG2, EBF2, FIBIN, MAGEF1,
TUB, EBF3, SORBS1, PAK3, ZIC4, RP11-382A20.3, SOBP, NCAN, SLC17A6, CCDC184, NFIB, PJA1, DZIP1, JAM2, FGF11, PAM, USP22, SMARCA1, IGDCC4, ST8SIA2, SHC3, DACH1, DLG2, NAPB, TMEM132C,
PGAP4, NRXN1, SOX9, ADCYAP1, BCHE, DAB1, NEO1, SLAIN1, MEGF10, DPYSL5, MYT1L, POU3F4, TRAM1L1, RGS8, RAB6B, STMN2, MYH10, DCX, CACNA2D1, RAB3C, NAP1L1, CXADR, SIX2, KIAA1549, MAP2,
KIF5C, CASTOR3P, SRGAP3, CLIP3, INA, CASD1, PROM1, RP3-403A15.5, LMTK3, ARHGEF25, AGAP1, NHLH2, PHF21B, TUSC3, CBX1, TMEM178B, ROBO2, ADGRL2, EFNB3, GDPD2, PRR36, ELAVL2, DNER, MTURN, APLP1,
FRRS1L, STOX2, WNT3, ARK2C, FABP7, RALYL, ADGRL3, ACSS3, KLC1, CRB2, GPR161, NAP1L2, CBY1, GOLGA2P10, NR2F2, TSPAN5, ZNF423, GRIA2, SYT1, GNAO1, CNN3, FAT3, PPP2R2B, NUDT3, NRG3,
PNMA2, PIP4K2B, MCF2L, KCNQ2, ZNF711, MEX3A, TMTC4, CDK5R1, NOVA2, CNR1, LRATD1, ID4, TTC3, FMN2, WNT7A, SYT4, PNMA8A, ROBO1, KLHDC8A, PURG, SYT11, SYT13, AUTS2, DIRAS3, LYPD1,
SALL2, CACNG4, KIFAP3, SV2A, CRISPLD1, SCN3B, RNF182, LSM14A, IRX1, LDB2, TCEAL2, PGAP1, EPHA7, CADPS, TCEAL4, B4GAT1, TUBB4A, MYEF2, LRRC7, DLG3, KIF5A, CPLX2, TMEFF1, CNTN4, WNK3,
RP11-114H7.1, ATP1A3, CETN2, PPP1R3C, MAGED4B, CSRNP3, SGCB, JPH4, ASXL3, GPRASP1, FZD3, ENO2, ARFGEF3, SNCAIP, BASP1, BEX1, ST6GAL2, TJP1, GRIK5, PCDH10, ADCY1, EPB41L4B, FAM171B, MBOAT2, ZNF606,
NRCAM, SPTBN1, NEUROD6, SDK1, DIRAS1, PCDHB14, RCN1, DLG5, PAFAH1B1, CNTN1, PAK5, TENM2, GRIN2B, DBN1, ADCYAP1R1, FSTL5, ELMOD1, ZNF532, TRIM9, PHYHIPL, PCDHGB7, PDE9A, FHL1, CALB2, OLFM1
